Gene set: Skin Abnormalities
Species: Homo sapiens
Database: Harmonizome dataset HuGE Navigator Gene-Phenotype Associations
Set type: phenotype
Association: gene-phenotype associations by automated GWAS curation
Measurement: genetic association by text-mining

Genes (7):
- PTPN11 (protein tyrosine phosphatase non-receptor type 11)
- ABCC6 (ATP binding cassette subfamily C member 6)
- KRAS (KRas proto-oncogene, GTPase)
- SOS1 (SOS Ras/Rac guanine nucleotide exchange factor 1)
- MAP2K2 (mitogen-activated protein kinase kinase 2)
- MAP2K1 (mitogen-activated protein kinase kinase 1)
- RAF1 (Raf-1 proto-oncogene, serine/threonine kinase)
